Phenotype: abnormal bronchiole morphology
Species: Mus musculus
Database: Mouse Genome Informatics, Mammalian Phenotype annotations of single-gene genotypes
Description: any structural anomaly of the conducting airway of the lungs found terminal to the bronchi; these structures contain neither cartilage nor mucous-secreting glands; the epithelium of the bronchioles becomes thinner with each branching
Identifier: MP:0002267
Synonyms: abnormal bronchioles morphology
Parent terms: is a abnormal respiratory conducting tube morphology
Child terms with annotated genes: abnormal terminal bronchiole morphology (10); abnormal bronchiole epithelium morphology (18)

Genes whose perturbation gives this phenotype (13):
- Cdk10 (cyclin dependent kinase 10): Cdk10<tm1.2Kald>/Cdk10<tm1.2Kald> PMID:28886341
- Fbn1 (fibrillin 1): Fbn1<Tsk>/Fbn1<+> PMID:6971670
- Fgfr2 (fibroblast growth factor receptor 2): Fgfr2<tm2.3Dsn>/Fgfr2<+> PMID:11274405
- Fstl1 (follistatin-like 1): Fstl1<tm1.1Ning>/Fstl1<tm1.1Ning> PMID:21482757; Fstl1<tm1.2Mvdh>/Fstl1<tm1.2Mvdh> PMID:21826198; Fstl1<tm2.1(cre/ERT2)Mvdh>/Fstl1<tm2.1(cre/ERT2)Mvdh> PMID:21826198
- Gata1 (GATA binding protein 1): Gata1<tm6Sho>/Gata1<tm6Sho> PMID:15375268
- Hoxa5 (homeobox A5): Hoxa5<tm1Rob>/Hoxa5<tm1Rob> PMID:9441679
- Lpo (lactoperoxidase): Lpo<em1Zlu>/Lpo<em1Zlu> PMID:34127712
- Mir155 (microRNA 155): Mir155<tm1Brd>/Mir155<tm1Brd> PMID:17463290
- Mmp14 (matrix metallopeptidase 14 (membrane-inserted)): Mmp14<tm1Ktry>/Mmp14<tm1Ktry> PMID:15572153
- Robo1 (roundabout guidance receptor 1): Robo1<tm1Phr>/Robo1<tm1Phr> PMID:11734623
- Samd1 (sterile alpha motif domain containing 1): Samd1<tm1Pfi>/Samd1<tm1Pfi> PMID:36810619
- Timp3 (tissue inhibitor of metalloproteinase 3): Timp3<tm1Rkho>/Timp3<tm1Rkho> PMID:11560951
- Tk1 (thymidine kinase 1): Tk1<tm1Vnd>/Tk1<tm1Vnd> PMID:12559842

Further genes annotated to more specific terms (22):
- Cby1 (chibby family member 1, beta catenin antagonist)
- Hes1 (hes family bHLH transcription factor 1)
- Errfi1 (ERBB receptor feedback inhibitor 1)
- Lox (lysyl oxidase)
- Egfr (epidermal growth factor receptor)
- Crb3 (crumbs family member 3)
- Nfib (nuclear factor I/B)
- Itga3 (integrin alpha 3)
- Fbln5 (fibulin 5)
- Crh (corticotropin releasing hormone)
- Thbs1 (thrombospondin 1)
- Celsr1 (cadherin, EGF LAG seven-pass G-type receptor 1)
- Pura (purine rich element binding protein A)
- Adam17 (a disintegrin and metallopeptidase domain 17)
- Vangl2 (VANGL planar cell polarity 2)
- Lipa (lipase A, lysosomal acid type)
- Abca3 (ATP-binding cassette, sub-family A member 3)
- Wfdc2 (WAP four-disulfide core domain 2)
- Bag6 (BCL2-associated athanogene 6)
- Hikeshi (heat shock protein nuclear import factor)
- Ifi27l2a (interferon, alpha-inducible protein 27 like 2A)
- Nr3c1 (nuclear receptor subfamily 3, group C, member 1)
